# L-valine:2-oxoglutarate transaminase activity

Organism: Candida albicans SC5314
Source: Gene Ontology annotations
Aspect: molecular function
Evidence codes: IBA biological aspect of ancestor; IEA electronic annotation

Catalysis of the reaction: L-valine + 2-oxoglutarate = 3-methyl-2-oxobutanoate + L-glutamate.

Genes annotated directly (2):
- BAT21 (branched-chain-amino-acid transaminase): enables, IEA
- BAT22 (Bat22p): enables, IBA

Identifier: GO:0052655
Synonyms: L-valine aminotransferase activity; L-valine-2-oxoglutarate transaminase activity
Parent terms: is a branched-chain-amino-acid:2-oxoglutarate transaminase activity
